Disease: dihydrolipoamide dehydrogenase deficiency
Species: Rattus norvegicus
Database: Alliance of Genome Resources disease annotations
Description: A maple syrup urine disease characterized biochemically by a combined deficiency of the branched-chain alpha-keto acid dehydrogenase complex (BCKDC), pyruvate dehydrogenase complex (PDC), and alpha-ketoglutarate dehydrogenase complex (KGDC) and that has material basis in homozygous or compound heterozygous mutation in the DLD gene on chromosome 7q31.
Identifier: DOID:0061204
Synonyms: Congenital Infantile Lactic Acidosis due to LAD Deficiency; DLDD; DLD deficiency; DLD-RELATED DISORDER; E3 Deficiency; Lipoamide Dehydrogenase Deficiency, Lactic Acidosis due to
Parent terms: is a autosomal recessive disease; is a Congenital Infantile Lactic Acidosis; is a maple syrup urine disease
Evidence codes: IEA electronic annotation

Associated genes (1):
- Dld (dihydrolipoamide dehydrogenase): implicated via orthology, IEA based on DLD (Hsa)
